Organism: Arabidopsis thaliana
Source: Gene Ontology annotations
Aspect: biological process
Evidence codes: IBA biological aspect of ancestor; IDA direct assay; IEA electronic annotation; IEP expression pattern; IGI genetic interaction; IMP mutant phenotype

Genes annotated directly (45):
- ABCB1 (ATP binding cassette subfamily B1): acts upstream of or within positive effect, IMP PMID:38513023 | involved in, IDA PMID:38513023; IDA PMID:39497419; IMP PMID:39497419; IEA
- ABCB13 (P-glycoprotein 13): involved in, IEA
- ABCB19 (ATP binding cassette subfamily B19): acts upstream of or within positive effect, IMP PMID:38513023 | involved in, IDA PMID:38513023; IDA PMID:39497419; IEA
- ARL (ARGOS-like protein): acts upstream of or within, IEP PMID:16824178
- AT1G18740 (ROH1, putative (DUF793)): acts upstream of or within, IMP (happens during response to cold) PMID:32664862
- AT2G18010 (SAUR-like auxin-responsive protein family): involved in, IEP PMID:28586421; IEP PMID:29258424; IBA
- AT2G21220 (SAUR-like auxin-responsive protein family): involved in, IEP PMID:29258424
- AT2G40400 (DUF399 family protein, putative (DUF399 and DUF3411)): acts upstream of or within, IMP PMID:25036828
- AT2G40530 (uncharacterized protein): involved in, IEP PMID:24179095
- AT4G34760 (SAUR-like auxin-responsive protein family): involved in, IEP PMID:29258424; IBA
- AT4G38860 (SAUR-like auxin-responsive protein family): involved in, IEP PMID:29258424; IBA
- AT5G66815 (uncharacterized protein): involved in, IEP PMID:24179095
- ATPMEPCRB (Plant invertase/pectin methylesterase inhibitor superfamily): acts upstream of or within, IEP PMID:21819976
- BAS1 (Cytochrome P450 superfamily protein): acts upstream of or within, IEP PMID:15908602
- BAT1: involved in, IEP PMID:23204503
- BIA1 (HXXXD-type acyl-transferase family protein): involved in, IEP PMID:22544867; IEP PMID:22956280
- BPG2 (P-loop containing nucleoside triphosphate hydrolases superfamily protein): involved in, IEP PMID:19919572
- BRH1 (brassinosteroid-responsive RING-H2): acts upstream of or within, IEP PMID:12012249 | involved in, IEP PMID:28887625
- BZS1 (B-box zinc finger family protein): acts upstream of or within, IEP PMID:21074725
- DWF4 (Cytochrome P450 superfamily protein): acts upstream of or within, IEP PMID:16407451; IMP PMID:16407451
- ELF6 (Zinc finger (C2H2 type) family protein / transcription factor jumonji (jmj) family protein): acts upstream of or within, IMP PMID:18467490 | involved in, IEA
- EXO (Phosphate-responsive 1 family protein): acts upstream of or within, IMP PMID:19216774
- FER (Malectin/receptor-like protein kinase family protein): involved in, IMP PMID:20400488
- GASA1 (GAST1 protein homolog 1): acts upstream of or within, IMP PMID:11598220
- HERK1 (hercules receptor kinase 1): acts upstream of or within, IGI with THE1 PMID:19820315
- HERK2 (hercules receptor kinase 2): acts upstream of or within, IGI with HERK1, THE1 PMID:19820315
- HLL (Ribosomal protein L14p/L23e family protein): involved in, IDA PMID:22914576
- HSD1 (hydroxysteroid dehydrogenase 1): acts upstream of or within, IMP PMID:17616511
- JMJD5 (2-oxoglutarate (2OG) and Fe(II)-dependent oxygenase superfamily protein): involved in, IEP PMID:33324437
- MAKR1 (membrane-associated kinase regulator): acts upstream of or within, IMP PMID:21289069 | involved in, IBA
- MIF1 (mini zinc finger 1): acts upstream of or within, IMP PMID:16412086
- NAC101 (NAC-domain protein 101): acts upstream of or within, IEP PMID:16103214
- PIL6 (phytochrome interacting factor 3-like 6): involved in, IEP PMID:23708772
- PRE1 (basic helix-loop-helix (bHLH) DNA-binding family protein): acts upstream of or within, IEP PMID:20009022
- RALF23 (rapid alkalinization factor 23): acts upstream of or within, IEP PMID:19473327
- RAV1 (uncharacterized protein): acts upstream of or within, IEP PMID:15040885
- REF6 (relative of early flowering 6): acts upstream of or within, IMP PMID:18467490 | involved in, IEA
- SAUR19 (SAUR-like auxin-responsive protein family): involved in, IEP PMID:30649552
- SAUR9 (SAUR-like auxin-responsive protein family): involved in, IEP PMID:29258424; IEP PMID:30649552; IBA
- SK32 (shaggy-like protein kinase 32): acts upstream of or within, IMP PMID:20128883
- TCH4 (Xyloglucan endotransglucosylase/hydrolase family protein): acts upstream of or within, IEP PMID:7580251
- THE1 (protein kinase family protein): acts upstream of or within, IGI with HERK1 PMID:19820315
- TOP6B (topoisomerase 6 subunit B): acts upstream of or within, IMP PMID:12119417
- TTL: acts upstream of or within, IMP PMID:15319482
- VND7 (vascular related NAC-domain protein 7): acts upstream of or within, IEP PMID:16103214

Genes annotated directly: involved in, IBA (6):
AT1G19830, AT1G75580, AT2G16580, AT3G51200, AT5G66260, IBH1

Shown not to apply (1):
- AT3G45880 (2-oxoglutarate (2OG) and Fe(II)-dependent oxygenase superfamily protein): involved in, IEP PMID:33324437

Further genes annotated to more specific terms (80):
- AIF1 (AtBS1(activation-tagged BRI1 suppressor 1)-interacting factor 1)
- AT1G10110 (F-box family protein)
- AT1G24420 (HXXXD-type acyl-transferase family protein)
- AT1G67160 (F-box/kelch-repeat protein, putative (DUF295))
- AT1G75710 (C2H2-like zinc finger protein)
- AT2G17160 (Interleukin-1 receptor-associated kinase 4 protein)
- AT2G17170 (Protein kinase superfamily protein)
- AT2G42080 (Chaperone DnaJ-domain superfamily protein)
- AT3G03730 (F-box/kelch-repeat protein, putative (DUF295))
- AT3G13898 (EPIDERMAL PATTERNING FACTOR-like protein)
- AT3G26040 (HXXXD-type acyl-transferase family protein)
- AT3G30280 (HXXXD-type acyl-transferase family protein)
- AT4G11845 (Interleukin-1 receptor-associated kinase 4 protein)
- AT4G12810 (F-box family protein)
- AT4G12820 (F-box/kelch-repeat protein, putative (DUF295))
- AT4G15390 (HXXXD-type acyl-transferase family protein)
- AT4G30410 (sequence-specific DNA binding transcription factor)
- AT5G10310 (EPIDERMAL PATTERNING FACTOR-like protein)
- AT5G23970 (HXXXD-type acyl-transferase family protein)
- AT5G47950 (HXXXD-type acyl-transferase family protein)
- AT5G47980 (HXXXD-type acyl-transferase family protein)
- BAK1 (BRI1-associated receptor kinase)
- BEH1 (BES1/BZR1 homolog 1)
- BEH2 (BES1/BZR1 homolog 2)
- BEH3 (BES1/BZR1 homolog 3)
- BEH4 (BES1/BZR1 homolog 4)
- BES1
- BIL4 (Bax inhibitor-1 family protein)
- BIM1 (basic helix-loop-helix (bHLH) DNA-binding superfamily protein)
- BIN2 (Protein kinase superfamily protein)
- BNQ2 (BANQUO 2)
- BNQ3 (BANQUO 3)
- BRI1 (Leucine-rich receptor-like protein kinase family protein)
- BRL2 (BRI1-like 2)
- BRS1 (alpha/beta-Hydrolases superfamily protein)
- BS1 (activation-tagged BRI1(brassinosteroid-insensitive 1)-suppressor 1)
- BSK1 (BR-signaling kinase 1)
- BSK10 (kinase with tetratricopeptide repeat domain-containing protein)
- BSK11 (kinase with tetratricopeptide repeat domain-containing protein)
- BSK2 (BR-signaling kinase 2)
- BSK3 (BR-signaling kinase 3)
- BSK4 (kinase with tetratricopeptide repeat domain-containing protein)
- BSK5 (kinase with tetratricopeptide repeat domain-containing protein)
- BSK6 (kinase with tetratricopeptide repeat domain-containing protein)
- BSK7 (kinase with tetratricopeptide repeat domain-containing protein)
- BSK8 (kinase with tetratricopeptide repeat domain-containing protein)
- BSK9 (kinase with tetratricopeptide repeat domain-containing protein)
- BSL1 (BRI1 suppressor 1 (BSU1)-like 1)
- BSL2 (BRI1 suppressor 1 (BSU1)-like 2)
- BSL3 (BRI1 suppressor 1 (BSU1)-like 3)
- BSU1 (Serine/threonine protein phosphatase family protein)
- BZR1
- GCR1 (G-protein-coupled receptor 1)
- GF14 PHI (GF14 protein phi chain)
- GRF10 (general regulatory factor 10)
- GRF2
- GRF6
- GRF8
- GSK1 (GSK3/SHAGGY-like protein kinase 1)
- IWS1 (Transcription elongation factor (TFIIS) family protein)
- IWS2 (Transcription elongation factor (TFIIS) family protein)
- KDR (basic helix-loop-helix (bHLH) DNA-binding superfamily protein)
- MS1 (RING/FYVE/PHD zinc finger superfamily protein)
- MYB56 (myb domain protein 56)
- OPS (LOW protein: UPF0503-like protein, putative (DUF740))
- ORS1 (ORGAN SIZE-like protein)
- P1R1 (transcription factor)
- PRE5 (basic helix-loop-helix (bHLH) DNA-binding family protein)
- ROC1 (rotamase CYP 1)
- scpl22 (serine carboxypeptidase-like 22)
- scpl23 (serine carboxypeptidase-like 23)
- SERK1 (somatic embryogenesis receptor-like kinase 1)
- SERK2 (somatic embryogenesis receptor-like kinase 2)
- SERK4 (somatic embryogenesis receptor-like kinase 4)
- SERK5 (somatic embryogenesis receptor-like kinase 5)
- SKdZeta (SHAGGY-related protein kinase dZeta)
- SSP (kinase with tetratricopeptide repeat domain-containing protein)
- TTL3 (tetratricopetide-repeat thioredoxin-like 3)
- VIK (VH1-interacting kinase)
- YUC8 (Flavin-binding monooxygenase family protein)

GO term: response to brassinosteroid
Any process that results in a change in state or activity of a cell or an organism (in terms of movement, secretion, enzyme production, gene expression, etc.) as a result of a brassinosteroid stimulus.
Identifier: GO:0009741
Synonyms: response to brassinosteroid stimulus
Parent terms: is a response to hormone; is a response to lipid; is a response to oxygen-containing compound
Child terms with annotated genes: detection of brassinosteroid stimulus (2); cellular response to brassinosteroid stimulus (86)
